# positive regulation of mucus secretion

Organism: Canis lupus familiaris
Source: Gene Ontology annotations
Aspect: biological process
Evidence codes: IEA electronic annotation

Any process that activates or increases the frequency, rate or extent of the regulated release of mucus from a cell or a tissue.

Genes annotated directly (2):
- ALOX12B (arachidonate 12-lipoxygenase, 12R type): involved in, IEA
- P2RY2 (purinergic receptor P2Y2): involved in, IEA

Identifier: GO:0070257
Synonyms: positive regulation of mucus production
Parent terms: is a positive regulation of secretion; is a positive regulation of multicellular organismal process; is a regulation of mucus secretion
Regulates: positively regulates mucus secretion
